# DG(20:1(11Z)/20:1(11Z)/0:0)

Organism: Homo sapiens
Source: Harmonizome dataset HMDB Metabolites of Enzymes
Set type: metabolite
Association: protein-metabolite associations by manual literature curation
Measurement: association by literature curation

Genes (121):
- AGK (acylglycerol kinase)
- AKAP13 (A-kinase anchoring protein 13)
- ARAF (A-Raf proto-oncogene, serine/threonine kinase)
- ARHGAP29 (Rho GTPase activating protein 29)
- ARHGAP45 (Rho GTPase activating protein 45)
- ARHGEF2 (Rho/Rac guanine nucleotide exchange factor 2)
- ARHGEF28 (Rho guanine nucleotide exchange factor 28)
- AWAT1 (acyl-CoA wax alcohol acyltransferase 1)
- AWAT2 (acyl-CoA wax alcohol acyltransferase 2)
- BRAF (B-Raf proto-oncogene, serine/threonine kinase)
- CDC42BPA (CDC42 binding protein kinase alpha)
- CDC42BPB (CDC42 binding protein kinase beta)
- CDC42BPG (CDC42 binding protein kinase gamma)
- CDIPT (CDP-diacylglycerol--inositol 3-phosphatidyltransferase)
- CDS1 (CDP-diacylglycerol synthase 1)
- CDS2 (CDP-diacylglycerol synthase 2)
- CEL (carboxyl ester lipase)
- CHN1 (chimerin 1)
- CHN2 (chimerin 2)
- CHPT1 (choline phosphotransferase 1)
- CIT (citron rho-interacting serine/threonine kinase)
- DAGLA (diacylglycerol lipase alpha)
- DAGLB (diacylglycerol lipase beta)
- DEF8 (differentially expressed in FDCP 8 homolog)
- DGAT1 (diacylglycerol O-acyltransferase 1)
- DGAT2 (diacylglycerol O-acyltransferase 2)
- DGAT2L6 (diacylglycerol O-acyltransferase 2 like 6)
- DGKA (diacylglycerol kinase alpha)
- DGKB (diacylglycerol kinase beta)
- DGKD (diacylglycerol kinase delta)
- DGKE (diacylglycerol kinase epsilon)
- DGKG (diacylglycerol kinase gamma)
- DGKH (diacylglycerol kinase eta)
- DGKI (diacylglycerol kinase iota)
- DGKK (diacylglycerol kinase kappa)
- DGKQ (diacylglycerol kinase theta)
- DGKZ (diacylglycerol kinase zeta)
- GAL3ST1 (galactose-3-O-sulfotransferase 1)
- GMIP (GEM interacting protein)
- KSR1 (kinase suppressor of ras 1)
- KSR2 (kinase suppressor of ras 2)
- LIPA (lipase A, lysosomal acid type)
- LIPC (lipase C, hepatic type)
- LIPE (lipase E, hormone sensitive type)
- LIPF (lipase F, gastric type)
- LIPG (lipase G, endothelial type)
- LPL (lipoprotein lipase)
- MOGAT1 (monoacylglycerol O-acyltransferase 1)
- MOGAT2 (monoacylglycerol O-acyltransferase 2)
- MOGAT3 (monoacylglycerol O-acyltransferase 3)
- MYO9A (myosin IXA)
- MYO9B (myosin IXB)
- PCYT1A (phosphate cytidylyltransferase 1A, choline)
- PDZD8 (PDZ domain containing 8)
- PGS1 (phosphatidylglycerophosphate synthase 1)
- PITPNM1 (phosphatidylinositol transfer protein membrane associated 1)
- PLCB1 (phospholipase C beta 1)
- PLCB2 (phospholipase C beta 2)
- PLCB3 (phospholipase C beta 3)
- PLCB4 (phospholipase C beta 4)
- PLCD1 (phospholipase C delta 1)
- PLCD3 (phospholipase C delta 3)
- PLCD4 (phospholipase C delta 4)
- PLCE1 (phospholipase C epsilon 1)
- PLCG1 (phospholipase C gamma 1)
- PLCG2 (phospholipase C gamma 2)
- PLCH1 (phospholipase C eta 1)
- PLCH2 (phospholipase C eta 2)
- PLCZ1 (phospholipase C zeta 1)
- PLEKHM1 (pleckstrin homology and RUN domain containing M1)
- PLEKHM1P1 (pleckstrin homology and RUN domain containing M1 pseudogene 1)
- PLEKHM3 (pleckstrin homology domain containing M3)
- PLPP1 (phospholipid phosphatase 1)
- PLPP2 (phospholipid phosphatase 2)
- PLPP3 (phospholipid phosphatase 3)
- PNLIP (pancreatic lipase)
- PNLIPRP1 (pancreatic lipase related protein 1)
- PNLIPRP2 (pancreatic lipase related protein 2 (gene/pseudogene))
- PNLIPRP3 (pancreatic lipase related protein 3)
- PNPLA2 (patatin like domain 2, triacylglycerol lipase)
- PNPLA3 (patatin like domain 3, 1-acylglycerol-3-phosphate O-acyltransferase)
- PNPLA4 (patatin like domain 4, phospholipase and triacylglycerol lipase)
- PRKCA (protein kinase C alpha)
- PRKCB (protein kinase C beta)
- PRKCD (protein kinase C delta)
- PRKCE (protein kinase C epsilon)
- PRKCG (protein kinase C gamma)
- PRKCH (protein kinase C eta)
- PRKCI (protein kinase C iota)
- PRKCQ (protein kinase C theta)
- PRKCZ (protein kinase C zeta)
- PRKD1 (protein kinase D1)
- PRKD2 (protein kinase D2)
- PRKD3 (protein kinase D3)
- RACGAP1 (Rac GTPase activating protein 1)
- RAF1 (Raf-1 proto-oncogene, serine/threonine kinase)
- RAPGEF2 (Rap guanine nucleotide exchange factor 2)
- RASGRP1 (RAS guanyl releasing protein 1)
- RASGRP2 (RAS guanyl releasing protein 2)
- RASGRP3 (RAS guanyl releasing protein 3)
- RASGRP4 (RAS guanyl releasing protein 4)
- RASSF1 (Ras association domain family member 1)
- RASSF5 (Ras association domain family member 5)
- ROCK1 (Rho associated coiled-coil containing protein kinase 1)
- ROCK2 (Rho associated coiled-coil containing protein kinase 2)
- SGMS1 (sphingomyelin synthase 1)
- SGMS2 (sphingomyelin synthase 2)
- SNTG1 (syntrophin gamma 1)
- STAC (SH3 and cysteine rich domain)
- STAC2 (SH3 and cysteine rich domain 2)
- STAC3 (SH3 and cysteine rich domain 3)
- TNS2 (tensin 2)
- TRPC3 (transient receptor potential cation channel subfamily C member 3)
- TRPC6 (transient receptor potential cation channel subfamily C member 6)
- TRPC7 (transient receptor potential cation channel subfamily C member 7)
- UNC13A (unc-13 homolog A)
- UNC13B (unc-13 homolog B)
- UNC13C (unc-13 homolog C)
- VAV1 (vav guanine nucleotide exchange factor 1)
- VAV2 (vav guanine nucleotide exchange factor 2)
- VAV3 (vav guanine nucleotide exchange factor 3)

Link: http://www.hmdb.ca/metabolites/HMDB07398
